Relations of Homo sapiens ST3GAL2 in curated interaction databases, through Pathway Commons

ST3GAL2 interacts with ASPHD2 (IntAct/BioGRID) [PMID 28514442, 33961781]; CANX (IntAct/BioGRID) [PMID 28514442, 33961781]; CLEC12B (BioGRID) [PMID 33961781]; DGCR2 (BioGRID) [PMID 33961781]; DPAGT1 (IntAct/BioGRID) [PMID 28514442, 33961781]; ENO2 (IntAct/BioGRID/HPRD) [PMID 16169070]; FKBP14 (IntAct/BioGRID) [PMID 28514442, 33961781]; FOXA3 (IntAct/BioGRID) [PMID 28514442, 33961781]; GPR182 (BioGRID) [PMID 33961781]; HNRNPH1 (BioGRID) [PMID 26760575]; HSPA5 (IntAct/BioGRID) [PMID 28514442, 33961781]; IL13RA2 (IntAct/BioGRID) [PMID 28514442, 33961781]; LCTL (BioGRID) [PMID 33961781]; LMF2 (BioGRID) [PMID 33961781]; OPALIN (BioGRID) [PMID 33961781]; OPRL1 (BioGRID) [PMID 33961781]; SLC2A2 (BioGRID) [PMID 33961781]; SLC31A1 (BioGRID) [PMID 33961781]; TGOLN2 (BioGRID) [PMID 35696571]; TMPRSS11B (IntAct/BioGRID) [PMID 28514442, 33961781]; TRIM25 (BioGRID) [PMID 29117863]; VIRMA (BioGRID) [PMID 29507755]; YTHDC1 (BioGRID) [PMID 34048709].